GO term: cell adhesion molecule production
Species: Gallus gallus
Database: Gene Ontology annotations
Description: The appearance of a cell adhesion molecule due to biosynthesis or secretion.
Identifier: GO:0060352
Parent terms: is a cellular process
Aspect: biological process
Evidence codes: IEA electronic annotation

Genes annotated directly (1):
- GCNT1 (glucosaminyl (N-acetyl) transferase 1): involved in, IEA
